Organism: Arabidopsis thaliana
Source: Plant Cistrome DAP-seq (O'Malley et al. 2016) (part 1 of 2)
Assay: DAP-seq on native, methylated leaf genomic DNA
Peaks: 20527
Target rule: peak summit from 1,000 bp upstream to 200 bp downstream of the gene start

Genes with a peak near their start (5574):
3BETAHSD/D1, 3xHMG-box2, 5PTASE11, A/N-InvD, AAC2, AACT1, AAE14, AAE17, AAE2, AAE5, AAP8, AAPT1, AAR3, AAT1, AATP1, ABA1, ABA4, ABAP1, ABCA2, ABCA3, ABCB18, ABCC1, ABCC14, ABCE3, ABCF1,
ABCG30, ABCG39, ABCG42, ABCG43, ABCG8, ABCI17, ABCI18, ABF4, ABH1, ABP1, ABS2, ACA1, ACA3, ACA5, ACA7, ACA8, ACAT2, ACBP6, ACD11, ACD6, ACDO1, ACHT1, ACHT4, ACHT5, ACO3,
ACP4, ACS4, ACS6, ACT12, ACT9, ACX1, ACX2, ACX3, ACX4, ACX5, ADF2, ADG1, ADNT1, ADR1, ADS1, ADT5, ADT6, AFB2, AFB3, AFB4, AFB5, AFO, AFR, AGD11, AGD5,
AGD9, AGL102, AGL104, AGL19, AGL20, AGL23, AGL30, AGL31, AGL33, AGL34, AGL41, AGL44, AGL62, AGL85, AGL95, AGP16, AGP30, AGP9, AHL1, AHL19, AHP2, AIG1, AIG2L, AIL6, AIL7,
AIRP1, AIRP2, AK-HSDH II, AKINBETA1, AKR2, AL4, ALA1, ALAAT2, ALB1, ALB3, ALDH11A3, ALDH2B7, ALDH6B2, ALY2, ALY3, AMY3, AN, ANAC026, ANK, ANN5, AO1, AOC2, AOR, APA1, APC11,
APC6, APE2, APG10, APG12B, APG2, APK4, APL4, APO1, APO2, APR2, APRR2, APS1, APT3, AQI, AR781, ARA1, ARA7, ARAD1, ARF17, ARF22, ARFB1B, ARFB1C, ARI10, ARI11, ARI8,
ARL, ARL2, ARLA1B, ARO1, ARO2, ARP1, ARP5, ARP9, ARR11, ARR3, ARR9, ASAT1, ASD1, ASG3, ASIL1, ASN1, ASN3, ASP1, ASP3, ASP5, AT-HSFA5, AT-HSFB2B, AT1G01170, AT1G01180, AT1G01225,
AT1G01240, AT1G01250, AT1G01490, AT1G01910, AT1G02160, AT1G02305, AT1G02350, AT1G02360, AT1G02370, AT1G02380, AT1G02420, AT1G02540, AT1G02550, AT1G02575, AT1G02590, AT1G02610, AT1G02620, AT1G02740, AT1G02760, AT1G02890, AT1G02952, AT1G02965, AT1G03100, AT1G03103, AT1G03150,
AT1G03220, AT1G03230, AT1G03320, AT1G03457, AT1G03610, AT1G03620, AT1G03670, AT1G03687, AT1G03710, AT1G03720, AT1G03890, AT1G03920, AT1G03982, AT1G03990, AT1G04090, AT1G04360, AT1G04420, AT1G04470, AT1G04480, AT1G04500, AT1G04555, AT1G04625, AT1G04660, AT1G04778, AT1G04830,
AT1G05060, AT1G05085, AT1G05150, AT1G05270, AT1G05291, AT1G05310, AT1G05577, AT1G05650, AT1G05730, AT1G05770, AT1G05780, AT1G05835, AT1G05990, AT1G06050, AT1G06148, AT1G06210, AT1G06240, AT1G06265, AT1G06420, AT1G06580, AT1G06650, AT1G06890, AT1G06900, AT1G06925, AT1G06930,
AT1G07040, AT1G07135, AT1G07210, AT1G07220, AT1G07270, AT1G07310, AT1G07440, AT1G07485, AT1G07590, AT1G07615, AT1G07700, AT1G07750, AT1G07795, AT1G07860, AT1G07985, AT1G08005, AT1G08210, AT1G08350, AT1G08360, AT1G08590, AT1G08670, AT1G08985, AT1G09130, AT1G09330, AT1G09400,
AT1G09460, AT1G09500, AT1G09620, AT1G09750, AT1G09890, AT1G09900, AT1G09910, AT1G10000, AT1G10150, AT1G10220, AT1G10380, AT1G10490, AT1G10586, AT1G10610, AT1G10660, AT1G10717, AT1G10740, AT1G10747, AT1G10770, AT1G10800, AT1G10810, AT1G10820, AT1G10980, AT1G11070, AT1G11090,
AT1G11125, AT1G11175, AT1G11230, AT1G11300, AT1G11370, AT1G11380, AT1G11572, AT1G11630, AT1G11640, AT1G11660, AT1G11700, AT1G11765, AT1G11915, AT1G11920, AT1G11925, AT1G12080, AT1G12190, AT1G12300, AT1G12310, AT1G12320, AT1G12440, AT1G12470, AT1G12530, AT1G12570, AT1G12870,
AT1G12960, AT1G12990, AT1G13230, AT1G13448, AT1G13460, AT1G13520, AT1G13530, AT1G13605, AT1G13609, AT1G13650, AT1G13670, AT1G13680, AT1G13720, AT1G13810, AT1G13920, AT1G14185, AT1G14200, AT1G14205, AT1G14210, AT1G14225, AT1G14230, AT1G14270, AT1G14315, AT1G14430, AT1G14518,
AT1G14650, AT1G14686, AT1G14710, AT1G14755, AT1G14780, AT1G14940, AT1G15002, AT1G15010, AT1G15015, AT1G15030, AT1G15045, AT1G15120, AT1G15270, AT1G15290, AT1G15330, AT1G15590, AT1G15610, AT1G15620, AT1G15640, AT1G15650, AT1G15800, AT1G15810, AT1G15890, AT1G16080, AT1G16100,
AT1G16290, AT1G16310, AT1G16350, AT1G16450, AT1G16790, AT1G16840, AT1G16940, AT1G17030, AT1G17147, AT1G17255, AT1G17285, AT1G17300, AT1G17345, AT1G17410, AT1G17450, AT1G17540, AT1G17545, AT1G17610, AT1G17620, AT1G17665, AT1G17670, AT1G17744, AT1G17850, AT1G17860, AT1G17960,
AT1G18090, AT1G18170, AT1G18382, AT1G18485, AT1G18720, AT1G18780, AT1G18990, AT1G19010, AT1G19060, AT1G19070, AT1G19115, AT1G19160, AT1G19170, AT1G19200, AT1G19230, AT1G19330, AT1G19340, AT1G19373, AT1G19376, AT1G19380, AT1G19394, AT1G19396, AT1G19397, AT1G19450, AT1G19530,
AT1G19720, AT1G19740, AT1G19835, AT1G20030, AT1G20132, AT1G20135, AT1G20220, AT1G20240, AT1G20250, AT1G20300, AT1G20430, AT1G20490, AT1G20600, AT1G20735, AT1G20790, AT1G20880, AT1G20910, AT1G20967, AT1G20970, AT1G21327, AT1G21340, AT1G21380, AT1G21475, AT1G21500, AT1G21550,
AT1G21560, AT1G21580, AT1G21610, AT1G21670, AT1G21722, AT1G21780, AT1G21830, AT1G21835, AT1G21920, AT1G22065, AT1G22067, AT1G22100, AT1G22110, AT1G22120, AT1G22180, AT1G22330, AT1G22440, AT1G22480, AT1G22550, AT1G22630, AT1G22651, AT1G23030, AT1G23050, AT1G23149, AT1G23150,
AT1G23160, AT1G23200, AT1G23230, AT1G23350, AT1G23390, AT1G23600, AT1G23724, AT1G23980, AT1G24130, AT1G24200, AT1G24250, AT1G24256, AT1G24270, AT1G24290, AT1G24300, AT1G24320, AT1G24405, AT1G24420, AT1G24440, AT1G25230, AT1G25300, AT1G26100, AT1G26160, AT1G26200, AT1G26208,
AT1G26410, AT1G26450, AT1G26515, AT1G26520, AT1G26558, AT1G26580, AT1G26610, AT1G26620, AT1G26680, AT1G26762, AT1G26771, AT1G26773, AT1G26796, AT1G26800, AT1G26815, AT1G26916, AT1G26930, AT1G27008, AT1G27020, AT1G27050, AT1G27100, AT1G27110, AT1G27260, AT1G27270, AT1G27290,
AT1G27565, AT1G27930, AT1G28040, AT1G28090, AT1G28100, AT1G28180, AT1G28190, AT1G28250, AT1G28260, AT1G28304, AT1G28327, AT1G28400, AT1G28580, AT1G28630, AT1G28815, AT1G28850, AT1G28860, AT1G28970, AT1G29070, AT1G29100, AT1G29160, AT1G29220, AT1G29250, AT1G29480, AT1G29640,
AT1G29730, AT1G29740, AT1G29785, AT1G29790, AT1G29810, AT1G29820, AT1G29965, AT1G30090, AT1G30280, AT1G30470, AT1G30475, AT1G30515, AT1G30670, AT1G30710, AT1G30720, AT1G30730, AT1G30740, AT1G30755, AT1G30757, AT1G30820, AT1G30845, AT1G30890, AT1G30910, AT1G30925, AT1G31040,
AT1G31050, AT1G31240, AT1G31430, AT1G31660, AT1G31750, AT1G31760, AT1G31835, AT1G31870, AT1G31950, AT1G31990, AT1G32030, AT1G32090, AT1G32172, AT1G32280, AT1G32360, AT1G32375, AT1G32630, AT1G32650, AT1G32660, AT1G32670, AT1G32920, AT1G32970, AT1G33050, AT1G33080, AT1G33100,
AT1G33260, AT1G33475, AT1G33600, AT1G33700, AT1G33780, AT1G34010, AT1G34030, AT1G34041, AT1G34047, AT1G34070, AT1G34095, AT1G34150, AT1G34200, AT1G34220, AT1G34300, AT1G34315, AT1G34380, AT1G34500, AT1G34575, AT1G34580, AT1G35150, AT1G35180, AT1G35340, AT1G35430, AT1G35510,
AT1G35560, AT1G35614, AT1G35710, AT1G35880, AT1G36150, AT1G36675, AT1G36730, AT1G36732, AT1G36922, AT1G36950, AT1G36960, AT1G36970, AT1G36992, AT1G37020, AT1G41920, AT1G42960, AT1G42980, AT1G43171, AT1G43330, AT1G43580, AT1G43665, AT1G43690, AT1G43770, AT1G44094, AT1G44130,
AT1G44160, AT1G44180, AT1G44191, AT1G44760, AT1G44830, AT1G44990, AT1G45000, AT1G45163, AT1G45234, AT1G45238, AT1G45240, AT1G47280, AT1G47317, AT1G47350, AT1G47380, AT1G47410, AT1G47495, AT1G47497, AT1G47578, AT1G47670, AT1G47680, AT1G47730, AT1G47740, AT1G48090, AT1G48170,
AT1G48200, AT1G48220, AT1G48230, AT1G48390, AT1G48490, AT1G48598, AT1G48650, AT1G48780, AT1G48830, AT1G48840, AT1G48990, AT1G49010, AT1G49250, AT1G49260, AT1G49280, AT1G49290, AT1G49380, AT1G49405, AT1G49460, AT1G49570, AT1G49650, AT1G49870, AT1G49920, AT1G49930, AT1G49975,
AT1G49990, AT1G50040, AT1G50050, AT1G50060, AT1G50160, AT1G50270, AT1G50325, AT1G50380, AT1G50410, AT1G50470, AT1G50620, AT1G50659, AT1G50680, AT1G50690, AT1G50740, AT1G50890, AT1G50930, AT1G51040, AT1G51120, AT1G51130, AT1G51230, AT1G51250, AT1G51370, AT1G51400, AT1G51480,
AT1G51560, AT1G51610, AT1G51650, AT1G52050, AT1G52070, AT1G52100, AT1G52190, AT1G52220, AT1G52270, AT1G52325, AT1G52330, AT1G52342, AT1G52710, AT1G52720, AT1G52780, AT1G52810, AT1G52820, AT1G52860, AT1G52870, AT1G52930, AT1G53010, AT1G53025, AT1G53163, AT1G53410, AT1G53420,
AT1G53450, AT1G53460, AT1G53541, AT1G53550, AT1G53560, AT1G53610, AT1G53760, AT1G53790, AT1G53801, AT1G53980, AT1G54050, AT1G54220, AT1G54230, AT1G54260, AT1G54280, AT1G54410, AT1G54420, AT1G54440, AT1G54450, AT1G54590, AT1G54700, AT1G54730, AT1G55050, AT1G55152, AT1G55170,
AT1G55220, AT1G55230, AT1G55260, AT1G55475, AT1G55650, AT1G55680, AT1G56040, AT1G56050, AT1G56180, AT1G56190, AT1G56210, AT1G56220, AT1G56230, AT1G56310, AT1G56400, AT1G56418, AT1G56500, AT1G56710, AT1G57550, AT1G57600, AT1G57775, AT1G57906, AT1G58245, AT1G58460, AT1G59535,
AT1G59800, AT1G59880, AT1G59920, AT1G60000, AT1G60060, AT1G60070, AT1G60080, AT1G60320, AT1G60340, AT1G60400, AT1G60590, AT1G60750, AT1G60913, AT1G61000, AT1G61060, AT1G61160, AT1G61165, AT1G61460, AT1G61590, AT1G61667, AT1G61690, AT1G61760, AT1G61780, AT1G61860, AT1G61930,
AT1G61990, AT1G62020, AT1G62030, AT1G62210, AT1G62290, AT1G62320, AT1G62410, AT1G62421, AT1G62422, AT1G62510, AT1G62760, AT1G62780, AT1G62981, AT1G63105, AT1G63210, AT1G63295, AT1G63340, AT1G63522, AT1G63530, AT1G63550, AT1G63560, AT1G63590, AT1G63600, AT1G63610, AT1G63640,
AT1G63790, AT1G63850, AT1G63980, AT1G64100, AT1G64195, AT1G64260, AT1G64290, AT1G64340, AT1G64355, AT1G64360, AT1G64490, AT1G64561, AT1G64580, AT1G64610, AT1G64650, AT1G64870, AT1G65000, AT1G65230, AT1G65270, AT1G65342, AT1G65352, AT1G65541, AT1G65570, AT1G65820, AT1G65990,
AT1G66000, AT1G66220, AT1G66235, AT1G66300, AT1G66310, AT1G66320, AT1G66420, AT1G66460, AT1G66500, AT1G66510, AT1G66720, AT1G66790, AT1G67190, AT1G67340, AT1G67410, AT1G67420, AT1G67450, AT1G67455, AT1G67470, AT1G67480, AT1G67510, AT1G67530, AT1G67590, AT1G67680, AT1G67700,
AT1G67790, AT1G67850, AT1G67855, AT1G67865, AT1G67900, AT1G67910, AT1G67930, AT1G68140, AT1G68160, AT1G68220, AT1G68230, AT1G68250, AT1G68400, AT1G68490, AT1G68568, AT1G68580, AT1G68585, AT1G68670, AT1G68700, AT1G68810, AT1G68935, AT1G68950, AT1G69020, AT1G69090, AT1G69160,
AT1G69485, AT1G69510, AT1G69526, AT1G69572, AT1G69610, AT1G69630, AT1G69680, AT1G69790, AT1G69860, AT1G70030, AT1G70160, AT1G70180, AT1G70190, AT1G70420, AT1G70505, AT1G70640, AT1G70680, AT1G70770, AT1G70780, AT1G70782, AT1G70880, AT1G71080, AT1G71090, AT1G71110, AT1G71250,
AT1G71680, AT1G71970, AT1G71980, AT1G72060, AT1G72070, AT1G72200, AT1G72430, AT1G72570, AT1G72580, AT1G72590, AT1G72640, AT1G72645, AT1G72760, AT1G72820, AT1G72890, AT1G73200, AT1G73210, AT1G73480, AT1G73510, AT1G73560, AT1G73570, AT1G73610, AT1G73660, AT1G73710, AT1G73875,
AT1G73920, AT1G74070, AT1G74300, AT1G74330, AT1G74370, AT1G74458, AT1G74470, AT1G74490, AT1G74820, AT1G74830, AT1G74929, AT1G75090, AT1G75180, AT1G75190, AT1G75260, AT1G75340, AT1G75360, AT1G75460, AT1G75510, AT1G75550, AT1G75590, AT1G75620, AT1G75960, AT1G76050, AT1G76110,
AT1G76140, AT1G76170, AT1G76185, AT1G76290, AT1G76360, AT1G76380, AT1G76400, AT1G76530, AT1G76580, AT1G76600, AT1G76700, AT1G76720, AT1G76728, AT1G76740, AT1G76955, AT1G77020, AT1G77040, AT1G77145, AT1G77220, AT1G77525, AT1G77530, AT1G77650, AT1G77655, AT1G77700, AT1G77770,
AT1G77890, AT1G77930, AT1G77932, AT1G77940, AT1G78010, AT1G78030, AT1G78060, AT1G78170, AT1G78180, AT1G78310, AT1G78450, AT1G78460, AT1G78470, AT1G78530, AT1G78720, AT1G78740, AT1G78750, AT1G78760, AT1G78820, AT1G78830, AT1G78850, AT1G78860, AT1G78880, AT1G78882, AT1G78890,
AT1G78895, AT1G79060, AT1G79130, AT1G79190, AT1G79300, AT1G79529, AT1G79640, AT1G79950, AT1G80000, AT1G80130, AT1G80200, AT1G80440, AT1G80630, AT1G80640, AT1G80780, AT1G80870, AT1G80950, AT1G80960, AT1G80970, AT2G01023, AT2G01060, AT2G01090, AT2G01240, AT2G01300, AT2G01310,
AT2G01330, AT2G01580, AT2G01720, AT2G01755, AT2G01810, AT2G01920, AT2G02103, AT2G02400, AT2G02410, AT2G02490, AT2G02520, AT2G02590, AT2G02660, AT2G02835, AT2G02840, AT2G02960, AT2G02970, AT2G03110, AT2G03280, AT2G03290, AT2G03310, AT2G03330, AT2G03460, AT2G03550, AT2G03630,
AT2G03750, AT2G03933, AT2G04034, AT2G04115, AT2G04190, AT2G04220, AT2G04280, AT2G04360, AT2G04480, AT2G04495, AT2G04570, AT2G04690, AT2G04700, AT2G04790, AT2G04840, AT2G04865, AT2G04900, AT2G04910, AT2G05160, AT2G05270, AT2G05310, AT2G05320, AT2G05330, AT2G05420, AT2G05510,
AT2G05645, AT2G05970, AT2G06002, AT2G06166, AT2G06541, AT2G07140, AT2G07200, AT2G07280, AT2G07290, AT2G07505, AT2G08986, AT2G09388, AT2G09838, AT2G09970, AT2G09990, AT2G10921, AT2G10975, AT2G11200, AT2G11270, AT2G11271, AT2G11778, AT2G11891, AT2G12405, AT2G12475, AT2G12557,
AT2G12646, AT2G13290, AT2G13547, AT2G13630, AT2G13690, AT2G14045, AT2G14247, AT2G14460, AT2G14800, AT2G14880, AT2G15029, AT2G15128, AT2G15325, AT2G15340, AT2G15360, AT2G15440, AT2G15590, AT2G15610, AT2G15740, AT2G15770, AT2G15880, AT2G15900, AT2G15950, AT2G15960, AT2G16015,
AT2G16019, AT2G16020, AT2G16050, AT2G16190, AT2G16225, AT2G16250, AT2G16270, AT2G16380, AT2G16490, AT2G16586, AT2G16630, AT2G16668, AT2G16750, AT2G16790, AT2G16800, AT2G16900, AT2G16955, AT2G16960, AT2G16980, AT2G17033, AT2G17055, AT2G17170, AT2G17210, AT2G17410, AT2G17630,
AT2G17650, AT2G17787, AT2G17830, AT2G17880, AT2G18110, AT2G18180, AT2G18245, AT2G18490, AT2G18560, AT2G18670, AT2G18750, AT2G18830, AT2G18840, AT2G18860, AT2G18940, AT2G18980, AT2G19050, AT2G19180, AT2G19280, AT2G19340, AT2G19350, AT2G19582, AT2G19740, AT2G19750, AT2G19890,
AT2G19930, AT2G19940, AT2G20170, AT2G20320, AT2G20350, AT2G20625, AT2G20670, AT2G20760, AT2G20780, AT2G21010, AT2G21110, AT2G21185, AT2G21200, AT2G21210, AT2G21250, AT2G21440, AT2G21530, AT2G21580, AT2G21690, AT2G21920, AT2G22030, AT2G22088, AT2G22145, AT2G22200, AT2G22426,
AT2G22482, AT2G22580, AT2G22650, AT2G22660, AT2G22760, AT2G22790, AT2G22795, AT2G22802, AT2G22821, AT2G22880, AT2G22890, AT2G22905, AT2G22955, AT2G23020, AT2G23067, AT2G23093, AT2G23118, AT2G23149, AT2G23348, AT2G23360, AT2G23390, AT2G23520, AT2G23830, AT2G23890, AT2G23970,
AT2G24240, AT2G24545, AT2G24550, AT2G24600, AT2G24670, AT2G24681, AT2G24696, AT2G24735, AT2G24755, AT2G24830, AT2G24834, AT2G24860, AT2G24870, AT2G25050, AT2G25052, AT2G25220, AT2G25305, AT2G25400, AT2G25410, AT2G25565, AT2G25590, AT2G25605, AT2G25640, AT2G25670, AT2G25697,
AT2G25780, AT2G25890, AT2G25964, AT2G25970, AT2G26030, AT2G26500, AT2G26690, AT2G26692, AT2G26695, AT2G26780, AT2G26800, AT2G27140, AT2G27160, AT2G27180, AT2G27200, AT2G27229, AT2G27285, AT2G27310, AT2G27330, AT2G27535, AT2G27650, AT2G27730, AT2G27740, AT2G27770, AT2G27780,
AT2G27950, AT2G28030, AT2G28120, AT2G28220, AT2G28426, AT2G28450, AT2G28460, AT2G28590, AT2G28600, AT2G28620, AT2G28671, AT2G28680, AT2G28720, AT2G28990, AT2G29263, AT2G29290, AT2G29300, AT2G29310, AT2G29340, AT2G29605, AT2G29628, AT2G29830, AT2G29930, AT2G29995, AT2G30105,
AT2G30180, AT2G30300, AT2G30460, AT2G30530, AT2G30600, AT2G30620, AT2G30660, AT2G30700, AT2G30720, AT2G30740, AT2G30933, AT2G30940, AT2G30960, AT2G30985, AT2G30990, AT2G31005, AT2G31018, AT2G31035, AT2G31090, AT2G31141, AT2G31150, AT2G31220, AT2G31370, AT2G31540, AT2G31725,
AT2G31790, AT2G31820, AT2G31902, AT2G31940, AT2G31945, AT2G31990, AT2G32020, AT2G32275, AT2G32280, AT2G32320, AT2G32360, AT2G32430, AT2G32470, AT2G32500, AT2G32520, AT2G32550, AT2G32760, AT2G32788, AT2G32820, AT2G33000, AT2G33051, AT2G33160, AT2G33190, AT2G33200, AT2G33255,
AT2G33430, AT2G33435, AT2G33490, AT2G33510, AT2G33550, AT2G33640, AT2G33760, AT2G33793, AT2G33830, AT2G33930, AT2G33940, AT2G34000, AT2G34030, AT2G34140, AT2G34160, AT2G34185, AT2G34315, AT2G34340, AT2G34370, AT2G34580, AT2G34610, AT2G34620, AT2G34810, AT2G34840, AT2G35070,
AT2G35080, AT2G35090, AT2G35140, AT2G35170, AT2G35250, AT2G35260, AT2G35390, AT2G35410, AT2G35580, AT2G35585, AT2G35637, AT2G35680, AT2G35730, AT2G35850, AT2G36240, AT2G36320, AT2G36370, AT2G36470, AT2G36500, AT2G36560, AT2G36724, AT2G36770, AT2G36780, AT2G36835, AT2G36860,
AT2G36916, AT2G36920, AT2G36970, AT2G37030, AT2G37035, AT2G37220, AT2G37230, AT2G37362, AT2G37370, AT2G37400, AT2G37435, AT2G37470, AT2G37478, AT2G37480, AT2G37520, AT2G37530, AT2G37580, AT2G37750, AT2G37820, AT2G37840, AT2G37870, AT2G37900, AT2G37910, AT2G37960, AT2G37990,
AT2G38180, AT2G38250, AT2G38410, AT2G38420, AT2G38480, AT2G38510, AT2G38570, AT2G38640, AT2G38690, AT2G38790, AT2G38820, AT2G38870, AT2G38950, AT2G39000, AT2G39170, AT2G39410, AT2G39520, AT2G39560, AT2G39710, AT2G39725, AT2G39795, AT2G39920, AT2G39980, AT2G40004, AT2G40008,
AT2G40081, AT2G40110, AT2G40130, AT2G40200, AT2G40240, AT2G40260, AT2G40270, AT2G40390, AT2G40520, AT2G40560, AT2G40570, AT2G40802, AT2G40910, AT2G40935, AT2G40995, AT2G41120, AT2G41130, AT2G41178, AT2G41250, AT2G41600, AT2G41610, AT2G41730, AT2G41790, AT2G41840, AT2G41970,
AT2G42140, AT2G42170, AT2G42180, AT2G42190, AT2G42220, AT2G42240, AT2G42320, AT2G42360, AT2G42470, AT2G42640, AT2G42720, AT2G42730, AT2G42835, AT2G42900, AT2G42920, AT2G42955, AT2G43030, AT2G43261, AT2G43270, AT2G43320, AT2G43440, AT2G43465, AT2G43470, AT2G43535, AT2G43540,
AT2G43550, AT2G43600, AT2G43660, AT2G43670, AT2G43700, AT2G43850, AT2G43880, AT2G44020, AT2G44030, AT2G44120, AT2G44130, AT2G44730, AT2G44735, AT2G44820, AT2G44920, AT2G45135, AT2G45610, AT2G45630, AT2G45670, AT2G45695, AT2G45710, AT2G45730, AT2G45840, AT2G46192, AT2G46220,
AT2G46375, AT2G46550, AT2G46670, AT2G46995, AT2G47120, AT2G47330, AT2G47340, AT2G47390, AT2G47550, AT2G47670, AT2G47680, AT2G47970, AT2G48090, AT2G48100, AT3G01190, AT3G01202, AT3G01210, AT3G01230, AT3G01260, AT3G01300, AT3G01311, AT3G01313, AT3G01316, AT3G01322, AT3G01326,
AT3G01400, AT3G01410, AT3G01430, AT3G01630, AT3G01690, AT3G01750, AT3G01800, AT3G01960, AT3G02370, AT3G02420, AT3G02430, AT3G02490, AT3G02500, AT3G02555, AT3G02560, AT3G02640, AT3G02750, AT3G03000, AT3G03040, AT3G03150, AT3G03230, AT3G03240, AT3G03500, AT3G03670, AT3G03776,
AT3G03847, AT3G03852, AT3G04000, AT3G04010, AT3G04020, AT3G04160, AT3G04184, AT3G04270, AT3G04525, AT3G04550, AT3G04560, AT3G04590, AT3G04600, AT3G04721, AT3G04854, AT3G05100, AT3G05150, AT3G05170, AT3G05327, AT3G05460, AT3G05500, AT3G05620, AT3G05625, AT3G05725, AT3G05727,
AT3G05730, AT3G05741, AT3G05746, AT3G05755, AT3G05760, AT3G05835, AT3G05860, AT3G05900, AT3G05910, AT3G05936, AT3G05940, AT3G05950, AT3G05990, AT3G06000, AT3G06070, AT3G06150, AT3G06160, AT3G06240, AT3G06390, AT3G06480, AT3G06520, AT3G06640, AT3G06690, AT3G06710, AT3G06750,
AT3G06760, AT3G06840, AT3G06868, AT3G06870, AT3G06880, AT3G06920, AT3G07030, AT3G07070, AT3G07260, AT3G07270, AT3G07273, AT3G07290, AT3G07310, AT3G07340, AT3G07380, AT3G07400, AT3G07550, AT3G07660, AT3G07670, AT3G07730, AT3G07920, AT3G07930, AT3G08610, AT3G08620, AT3G08740,
AT3G08762, AT3G08810, AT3G08890, AT3G08990, AT3G09020, AT3G09032, AT3G09035, AT3G09160, AT3G09162, AT3G09580, AT3G09585, AT3G09590, AT3G09850, AT3G09860, AT3G09863, AT3G09925, AT3G09930, AT3G09990, AT3G10020, AT3G10116, AT3G10120, AT3G10310, AT3G10405, AT3G10430, AT3G10460,
AT3G10860, AT3G10910, AT3G10912, AT3G11100, AT3G11385, AT3G11460, AT3G11500, AT3G11505, AT3G11580, AT3G11680, AT3G11690, AT3G11773, AT3G11780, AT3G11800, AT3G11870, AT3G12040, AT3G12290, AT3G12345, AT3G12350, AT3G12410, AT3G12460, AT3G12510, AT3G12775, AT3G12830, AT3G12930,
AT3G13040, AT3G13061, AT3G13062, AT3G13120, AT3G13140, AT3G13160, AT3G13190, AT3G13226, AT3G13228, AT3G13229, AT3G13350, AT3G13433, AT3G13435, AT3G13437, AT3G13590, AT3G13662, AT3G13672, AT3G13677, AT3G13700, AT3G13760, AT3G13800, AT3G13830, AT3G13840, AT3G14040, AT3G14075,
AT3G14140, AT3G14170, AT3G14185, AT3G14190, AT3G14240, AT3G14430, AT3G14560, AT3G14595, AT3G14600, AT3G14710, AT3G14910, AT3G14960, AT3G14981, AT3G15070, AT3G15080, AT3G15115, AT3G15130, AT3G15250, AT3G15260, AT3G15290, AT3G15300, AT3G15358, AT3G15420, AT3G15440, AT3G15450,
AT3G15530, AT3G15570, AT3G15585, AT3G15630, AT3G15920, AT3G15930, AT3G16120, AT3G16175, AT3G16220, AT3G16230, AT3G16310, AT3G16350, AT3G16432, AT3G16560, AT3G16670, AT3G16710, AT3G16712, AT3G16750, AT3G16760, AT3G16780, AT3G16850, AT3G17090, AT3G17140, AT3G17150, AT3G17370,
AT3G17380, AT3G17410, AT3G17450, AT3G17570, AT3G17580, AT3G17712, AT3G17800, AT3G17940, AT3G17950, AT3G18120, AT3G18170, AT3G18180, AT3G18250, AT3G18282, AT3G18350, AT3G18420, AT3G18430, AT3G18450, AT3G18535, AT3G18900, AT3G18930, AT3G19070, AT3G19080, AT3G19100, AT3G19360,
AT3G19400, AT3G19470, AT3G19480, AT3G19500, AT3G19515, AT3G19520, AT3G19540, AT3G19610, AT3G19615, AT3G19660, AT3G19663, AT3G19890, AT3G19895, AT3G19920, AT3G20230, AT3G20240, AT3G20280, AT3G20362, AT3G20365, AT3G20555, AT3G20557, AT3G20650, AT3G20655, AT3G20680, AT3G20760,
AT3G21330, AT3G21360, AT3G21380, AT3G21390, AT3G21400, AT3G21460, AT3G21465, AT3G21475, AT3G21490, AT3G21650, AT3G21710, AT3G21950, AT3G22057, AT3G22121, AT3G22150, AT3G22183, AT3G22210, AT3G22220, AT3G22240, AT3G22250, AT3G22421, AT3G22430, AT3G22490, AT3G22530, AT3G22550,
AT3G22570, AT3G22730, AT3G22750, AT3G22961, AT3G22980, AT3G23080, AT3G23090, AT3G23170, AT3G23180, AT3G23245, AT3G23270, AT3G23310, AT3G23360, AT3G23370, AT3G23450, AT3G23480, AT3G23510, AT3G23620, AT3G23760, AT3G23770, AT3G23840, AT3G23880, AT3G23950, AT3G23955, AT3G23970,
AT3G24000, AT3G24065, AT3G24093, AT3G24100, AT3G24110, AT3G24130, AT3G24230, AT3G24250, AT3G24255, AT3G24450, AT3G24516, AT3G24542, AT3G24610, AT3G24612, AT3G24614, AT3G24870, AT3G25099, AT3G25120, AT3G25130, AT3G25190, AT3G25290, AT3G25510, AT3G25597, AT3G25600, AT3G25640,
AT3G25660, AT3G25719, AT3G25720, AT3G25750, AT3G25790, AT3G25910, AT3G25990, AT3G26020, AT3G26100, AT3G26480, AT3G26510, AT3G26511, AT3G26560, AT3G26561, AT3G26720, AT3G26750, AT3G26760, AT3G26855, AT3G26860, AT3G26880, AT3G26920, AT3G27140, AT3G27200, AT3G27210, AT3G27240,
AT3G27250, AT3G27410, AT3G27510, AT3G27680, AT3G27835, AT3G27870, AT3G27906, AT3G28040, AT3G28216, AT3G28220, AT3G28260, AT3G28270, AT3G28450, AT3G28480, AT3G28490, AT3G28500, AT3G28600, AT3G28715, AT3G28850, AT3G28870, AT3G28880, AT3G28900, AT3G28956, AT3G28958, AT3G28980,
AT3G29010, AT3G29034, AT3G29040, AT3G29070, AT3G29152, AT3G29240, AT3G29270, AT3G29410, AT3G29431, AT3G29639, AT3G29800, AT3G30390, AT3G30730, AT3G30768, AT3G30769, AT3G30770, AT3G30840, AT3G30845, AT3G31068, AT3G31430, AT3G31950, AT3G33528, AT3G33530, AT3G42380, AT3G42780,
AT3G42800, AT3G42850, AT3G42970, AT3G43110, AT3G43180, AT3G43240, AT3G43340, AT3G43550, AT3G43574, AT3G43610, AT3G43630, AT3G43660, AT3G43710, AT3G43750, AT3G43850, AT3G43950, AT3G43980, AT3G44080, AT3G44160, AT3G44235, AT3G44700, AT3G44713, AT3G44810, AT3G45040, AT3G45050,
AT3G45110, AT3G45220, AT3G45242, AT3G45248, AT3G45252, AT3G45410, AT3G45430, AT3G45480, AT3G45490, AT3G45530, AT3G45570, AT3G45630, AT3G45638, AT3G45673, AT3G45730, AT3G45740, AT3G45760, AT3G45940, AT3G45990, AT3G46080, AT3G46260, AT3G46270, AT3G46300, AT3G46310, AT3G46370,
AT3G46450, AT3G46700, AT3G46710, AT3G46750, AT3G46800, AT3G46840, AT3G46901, AT3G46920, AT3G46930, AT3G47080, AT3G47160, AT3G47190, AT3G47341, AT3G47650, AT3G47800, AT3G47840, AT3G47890, AT3G47910, AT3G47920, AT3G47940, AT3G48120, AT3G48140, AT3G48185, AT3G48200, AT3G48208,
AT3G48640, AT3G48710, AT3G48830, AT3G49070, AT3G49140, AT3G49150, AT3G49160, AT3G49300, AT3G49307, AT3G49320, AT3G49330, AT3G49450, AT3G49540, AT3G49640, AT3G49650, AT3G49725, AT3G49820, AT3G49950, AT3G50120, AT3G50123, AT3G50150, AT3G50300, AT3G50337, AT3G50505, AT3G50540,
AT3G50674, AT3G50685, AT3G50710, AT3G50720, AT3G50730, AT3G51057, AT3G51075, AT3G51171, AT3G51210, AT3G51230, AT3G51250, AT3G51265, AT3G51320, AT3G51325, AT3G51360, AT3G51370, AT3G51400, AT3G51660, AT3G51720, AT3G51730, AT3G51870, AT3G52060, AT3G52070, AT3G52105, AT3G52110,
AT3G52302, AT3G52350, AT3G52510, AT3G52680, AT3G52710, AT3G52742, AT3G52955, AT3G53040, AT3G53190, AT3G53250, AT3G53320, AT3G53330, AT3G53360, AT3G53470, AT3G53550, AT3G53560, AT3G53580, AT3G53590, AT3G53650, AT3G53668, AT3G53670, AT3G53770, AT3G53810, AT3G53850, AT3G53950,
AT3G54060, AT3G54120, AT3G54150, AT3G54160, AT3G54210, AT3G54460, AT3G54500, AT3G54510, AT3G54520, AT3G55020, AT3G55060, AT3G55070, AT3G55240, AT3G55430, AT3G55485, AT3G55540, AT3G55550, AT3G55573, AT3G55580, AT3G55640, AT3G55840, AT3G56060, AT3G56230, AT3G56350, AT3G56360,
AT3G56430, AT3G56460, AT3G56480, AT3G56580, AT3G56610, AT3G56740, AT3G56880, AT3G56920, AT3G57020, AT3G57060, AT3G57110, AT3G57340, AT3G57360, AT3G57450, AT3G57580, AT3G57750, AT3G57760, AT3G57770, AT3G57880, AT3G57950, AT3G58030, AT3G58035, AT3G58050, AT3G58060, AT3G58110,
AT3G58140, AT3G58180, AT3G58193, AT3G58196, AT3G58200, AT3G58240, AT3G58260, AT3G58280, AT3G58300, AT3G58320, AT3G58390, AT3G58795, AT3G58920, AT3G59040, AT3G59070, AT3G59110, AT3G59230, AT3G59300, AT3G59470, AT3G59480, AT3G59580, AT3G59610, AT3G59620, AT3G59630, AT3G59640,
AT3G59660, AT3G59670, AT3G59730, AT3G59780, AT3G59926, AT3G59940, AT3G60050, AT3G60060, AT3G60070, AT3G60080, AT3G60200, AT3G60410, AT3G60560, AT3G60647, AT3G60650, AT3G60710, AT3G60790, AT3G60897, AT3G61100, AT3G61105, AT3G61210, AT3G61360, AT3G61370, AT3G61389, AT3G61390,
AT3G61763, AT3G61920, AT3G61950, AT3G62000, AT3G62010, AT3G62060, AT3G62070, AT3G62080, AT3G62160, AT3G62245, AT3G62280, AT3G62285, AT3G62350, AT3G62422, AT3G62540, AT3G62550, AT3G62570, AT3G62930, AT3G62940, AT3G62950, AT3G63040, AT3G63090, AT3G63095, AT3G63220, AT4G00005,
AT4G00070, AT4G00234, AT4G00238, AT4G00305, AT4G00467, AT4G00600, AT4G00695, AT4G00880, AT4G00910, AT4G01000, AT4G01030, AT4G01040, AT4G01090, AT4G01130, AT4G01140, AT4G01170, AT4G01180, AT4G01330, AT4G01335, AT4G01516, AT4G01533, AT4G02055, AT4G02180, AT4G02210, AT4G02220,
AT4G02300, AT4G02400, AT4G02541, AT4G02550, AT4G02555, AT4G02733, AT4G02900, AT4G02910, AT4G02930, AT4G03000, AT4G03038, AT4G03113, AT4G03135, AT4G03150, AT4G03360, AT4G03370, AT4G03505, AT4G03580, AT4G03590, AT4G03728, AT4G03811, AT4G03965, AT4G04190, AT4G04315, AT4G04340,
AT4G04404, AT4G04601, AT4G04614, AT4G04790, AT4G04972, AT4G04985, AT4G05060, AT4G05070, AT4G05071, AT4G05091, AT4G05095, AT4G05220, AT4G05230, AT4G05240, AT4G05250, AT4G05350, AT4G05360, AT4G05460, AT4G05470, AT4G05523, AT4G05590, AT4G05620, AT4G05630, AT4G05631, AT4G06479,
AT4G06534, AT4G07515, AT4G07666, AT4G07786, AT4G07950, AT4G08160, AT4G08270, AT4G08345, AT4G08360, AT4G08395, AT4G08593, AT4G08630, AT4G08640, AT4G08670, AT4G08691, AT4G08790, AT4G09012, AT4G09070, AT4G09120, AT4G09530, AT4G09560, AT4G09587, AT4G09647, AT4G09649, AT4G09840,
AT4G09850, AT4G09890, AT4G10010, AT4G10030, AT4G10080, AT4G10150, AT4G10170, AT4G10190, AT4G10270, AT4G10370, AT4G10470, AT4G10490, AT4G10500, AT4G10596, AT4G10603, AT4G10620, AT4G10660, AT4G10790, AT4G10870, AT4G10890, AT4G10910, AT4G10950, AT4G11000, AT4G11020, AT4G11030,
AT4G11100, AT4G11190, AT4G11290, AT4G11355, AT4G11400, AT4G11655, AT4G11750, AT4G11770, AT4G11810, AT4G11845, AT4G11910, AT4G11940, AT4G11985, AT4G11990, AT4G12090, AT4G12100, AT4G12140, AT4G12410, AT4G12530, AT4G12590, AT4G12617, AT4G12740, AT4G12760, AT4G12810, AT4G12820,
AT4G12840, AT4G12850, AT4G12870, AT4G12950, AT4G12980, AT4G12990, AT4G13100, AT4G13220, AT4G13230, AT4G13263, AT4G13265, AT4G13270, AT4G13370, AT4G13495, AT4G13540, AT4G13575, AT4G13790, AT4G13840, AT4G13960, AT4G13970, AT4G14060, AT4G14165, AT4G14170, AT4G14200, AT4G14260

Regulon: AT1G49010 binding targets
Family: MYBrelated
Product: Duplicated homeodomain-like superfamily protein
GEO sample: GSM1925505
